microRNA: gga-miR-17-5p
Species: Gallus gallus
Database: miRDB v6.0
Method: targets predicted by MirTarget, scored from 50 to 100; a score above 80 is most likely real

Predicted targets, score 80 to 90 (210):
KIF23, UNC80, SALL3, TRIP11, USP12-like, CNTNAP1, FAM13A, BTBD10, SALL1, SLC4A4, RASA3, SH3GLB2, ANKRD9, KLF6, RAB10, PCMTD1, TOPORS, SMAD6, TXNDC11, EP400, BEND7, MAGI3, KLF3, PREX1, SLC12A8,
SPIRE1L, SLC36A1, HN1, HECTD2, TOM1L1, VPS13C, STXBP5, TRPM6, CNKSR3, RADX, MTX3, PPP1R3D, ARID4A, PLEKHD1, UBXN2A, KLHL12, LPCAT2, CNOT6L, CALD1, SMOC2, TBC1D5, SNX16, SERPINB2, DISP3, MOSPD2,
SLC39A9, TBC1D12, AGAP1, TGFBRAP1, STARD5, CEP170, MAML1, MFAP3L, OPRL1, MIDEAS, PGBD5, F3, FBXO41, CCNY, ELK3, USP28, FAM102A, CYP2U1, RPAIN, C2orf69, PITPNA, UHRF1BP1, SEC24D, LDLRAP1, UXS1,
XKR6, ENTPD4, SACS, SMCR8, NR4A3, NF2L, RAB33B, SLC16A6, SH3PXD2A, ATE1, TTYH3, KDM2A, NR2C2, GID4, ARL4A, GPI, CA5A, KCNK9, TES, TMED5, NCKAP5, AFF3, WDR59, SAR1B, STC1,
SCAMP2, RASD1, CCDC9B, HLF, DDX5, CAMK2D, CREB1, MAP1LC3A, LRIG1, DEPTOR, CACUL1, TOLLIP, EPS15, SUCO, TRPM3, LOC422090, FYCO1, ARHGEF3, ZRANB3, ARVCF, XRN1, TMEM200C, ZFPM2, MAP3K5, ATP13A3,
CYLD, TM7SF3, SLC25A13, KPNA2, CCNB1, ZNF148, TMEM254, GUCY1A3, SLC24A4, MYRIP, USP6, IMPA1, TFB1M, CDC37L1, SLC25A36, FZD3, RASA1, TBC1D2B, KIF13B, ZBTB47, GNS, KCNH5, WDR37, CACNA1H, ISM2,
ETNK1, PXDC1, APCDD1, ADRA1B, DAGLA, CNOT7, PTPN3, NTRK3, VASH2, VSX1, KDM1B, REST, FBXL21, CAPN15, PLCE1, MIXL1, SLC4A7, TPCN2, PAFAH1B1, NTN4, PFKP, ZNF827, FN1, TNFRSF21, PKD1,
PDLIM5, ANKFY1, KIF1B, CLSTN1, CREB5, RUBCN, GPR12, RGMB, ORMDL3, CEP128, PHTF2, MKNK2, PXYLP1, USP40, BNC2, REV3L, PPP3R1, ARSK, ADAP1L, CDH18, ZNF385C, AFF4, MXI1, SLC35B3, ADCY2,
BMT2, C6orf132, FHIP2A, ANKS6, WBP2, EPG5, TMEM86A, ADAMTS5, BICC1, WFS1

Predicted targets, score 90 to 100 (195):
ABCB9, ABHD2, ACER2, ACER3, ACOX1, ACSL4, ADAMTS6, AHR1A, AKTIP, ANKIB1, ANKRD29, ANKRD52, AP2B1, ARHGAP12, ARID4B, ATG16L2, ATXN1L, BHLHE41, BMP2K, BMPR2, BPIFB3, BRMS1L, BROX, CD274, CEP97,
CFL2, CHIC1, CLOCK, CMPK1, COBLL1, COL4A3, DAB2, DDHD1, DENND5B, DERL2, DNAJC28, DNAL1, DSG4, DYNC1LI2, E2F5, EEA1, EGLN3, EHD4, ENPP4, EPHA4, EZH1, FAM13C, FAM210A, FAM3C, FBXL5,
FBXO30, FBXO48, FCHO2, FEM1C, FGD4, FGD5, GAB1, GAS7, GINM1, GNPNAT1, GPR137C, GPR6, GPR63, HAS2, HBP1, HERC3L, HIVEP3, HS3ST5, IL1RAPL1, IPO7, ITGA4, ITGB8, JMY, KAT2B, KCNJ1,
KICS2, KLB, KLHL20, KLHL28, KPNA5, L3MBTL3, LIMA1, LPGAT1, LRCH1, LYST, MAP3K14, MAP3K2, MAP3K9, MARCHF8, MCF2L, MFN2, MTMR3, MTRFR, MUC27, MYO9B, NABP1, NBEAL1, NEDD4L, NPAS2, NPAS3,
OSBPL5, PAPOLB, PASD1, PBX3, PDCD1LG2, PDE3B, PDPR, PEX5L, PFN2, PHC3, PLCXD1, PLEKHA3, PLEKHO2, POLR3G, PP2D1, PPP1R21, PPP1R3B, PRDM11, PRDM6, PRKAA2, PRR14L, PRR16, PRRG1, PTHLH, PURG,
PXK, RAB11FIP4, RAB11FIP5, RAB22A, RAB5B, RASA2, RASGRF2, RASL11B, RB1CC1, RCAN3, RNF128, RNF150, RORA, ROS1, RPS6KA5, RRM2, SCN2A, SEMA7A, SERTAD2, SFMBT1, SHPRH, SLC13A1, SLC16A9, SLC1A2, SLC22A23,
SLC25A24, SLC2A13, SLC45A4, SLC46A3, SLC47A1, SNTG1, SNX8, SORL1, SOS1, SPOPL, SRPK2, SSH1, SSH2, STIL, STK17B, STYX, TBC1D20, TBC1D9, TGFBR2, TMEM170B, TNKS2, TRAPPC10, TRPC4, TRPV2, TSG101,
TSHZ3, TTC39C, UBE2B, UNKL, USP3, USP46, VIPR1, VLDLR, WBP2NL, YOD1, YPEL1, YTHDF3, ZBTB18, ZBTB20, ZFAND4, ZFP91, ZFYVE26, ZFYVE9, ZNF367, ZNF800

Transcript models since retired from RefSeq, score 80 or more (188):
XM_001233671, XM_001234280, XM_003641409, XM_003641410, XM_003642123, XM_003642808, XM_004935478, XM_004935632, XM_004936503, XM_004937931, XM_004938271, XM_004940500, XM_004940501, XM_004940502, XM_004940505, XM_004940506, XM_004940510, XM_004941932, XM_004941933, XM_004941941, XM_004942264, XM_004942813, XM_004942814, XM_004942952, XM_004944560,
XM_004945948, XM_004949000, XM_015272625, XM_015273193, XM_015274672, XM_015275131, XM_015275530, XM_015275777, XM_015276011, XM_015276304, XM_015276310, XM_015276358, XM_015276393, XM_015276394, XM_015276619, XM_015276775, XM_015276780, XM_015276814, XM_015276816, XM_015277389, XM_015277390, XM_015277392, XM_015277842, XM_015277844, XM_015277845,
XM_015277846, XM_015277847, XM_015277848, XM_015277849, XM_015277850, XM_015277853, XM_015277854, XM_015278045, XM_015278063, XM_015278065, XM_015278068, XM_015278069, XM_015278187, XM_015278610, XM_015278612, XM_015278614, XM_015278804, XM_015278805, XM_015278807, XM_015278887, XM_015278888, XM_015278889, XM_015279485, XM_015279494, XM_015279837,
XM_015279914, XM_015280086, XM_015280834, XM_015282118, XM_015282121, XM_015282122, XM_015282378, XM_015283162, XM_015283863, XM_015283984, XM_015284051, XM_015284132, XM_015284133, XM_015284134, XM_015284135, XM_015284136, XM_015284251, XM_015284514, XM_015284551, XM_015284583, XM_015284586, XM_015284937, XM_015284938, XM_015284939, XM_015284940,
XM_015284941, XM_015284942, XM_015284974, XM_015284975, XM_015285396, XM_015285474, XM_015285483, XM_015285631, XM_015285640, XM_015285802, XM_015286061, XM_015286062, XM_015286243, XM_015286672, XM_015287068, XM_015287073, XM_015287081, XM_015287082, XM_015287083, XM_015287084, XM_015287902, XM_015287964, XM_015288024, XM_015288026, XM_015288131,
XM_015289068, XM_015289072, XM_015289359, XM_015289364, XM_015289393, XM_015289467, XM_015289597, XM_015289731, XM_015289732, XM_015289733, XM_015289735, XM_015289832, XM_015289934, XM_015289935, XM_015289967, XM_015289969, XM_015291732, XM_015291828, XM_015291830, XM_015291831, XM_015291834, XM_015291835, XM_015292135, XM_015292139, XM_015292386,
XM_015292693, XM_015292700, XM_015293052, XM_015293053, XM_015293054, XM_015293979, XM_015294344, XM_015294519, XM_015294520, XM_015294808, XM_015295215, XM_015295220, XM_015295400, XM_015295777, XM_015296024, XM_015296026, XM_015296103, XM_015296458, XM_015296683, XM_015296684, XM_015296685, XM_015298208, XM_015299634, XM_015299635, XM_015299636,
XM_015301833, XM_015301839, XM_015301861, XM_015302302, XM_415687, XM_416699, XM_417330, XM_421333, XM_421488, XM_425704, XM_426077, XM_426078, XM_429533
